protein S deficiency
Homo sapiens, Rat Genome Database disease ontology annotations

A thrombophilia that is characterized by increased risk of developing abnormal blood clots.

Identifier: DOID:2451
Synonyms: hereditary thrombophilia due to protein S deficiency; protein S deficiencies; protein S deficiency disease
Parent terms: is a thrombophilia; is a blood protein disease
Child terms with annotated genes: autosomal dominant thrombophilia due to protein S deficiency (4); autosomal recessive thrombophilia due to protein S deficiency (1)
Evidence codes: IAGP association of genotype and phenotype; IDA direct assay; IEP expression pattern; TAS traceable author statement

Genes annotated directly (2):
- PROS1 (protein S): IAGP from ClinVar; IAGP from ClinVar PMID:10063989; IAGP from ClinVar PMID:10607700; 14 more
- TFPI (tissue factor pathway inhibitor): IDA PMID:23079294; IEP PMID:20002538

Shown not to apply (1):
- PROS1 : no association, IAGP PMID:22261441

Further genes annotated to more specific terms (3):
COL2A1 GGCX VWF
